Factor: INTS10 (integrator complex subunit 10)
Species: Homo sapiens
Database: ChIP-Atlas target genes
Method: ChIP-seq peaks within 1 kb of the transcription start site, averaged over public experiments; at most 1,000 genes are listed

Genes ranked by mean peak score (1000):
WDR74, KDM4A, POLDIP3, NDUFS7, TMEM242, PGK1, SIRT4, ZBTB4, POLR2A, GTF2A1, ANO10, ABHD5, FAM53C, CDC25C, SRSF7, RAB11A, C12orf57, NDE1, EIF2D, GSK3B, CALM1, KIAA1191, CUL5, RPS27, ZNF891,
ZNF10, PFKFB3, PPP4R1, MTF2, TAF8, CSRNP2, H4C15, H4C14, PDHX, APIP, TTI2, ZCWPW1, MEPCE, CCNL1, ZSCAN31, SRCAP, LOC730183, MKNK2, TATDN1, NDUFB9, DNAJC25-GNG10, DNAJC25, PIK3R3, ING1, RPS26,
TM2D1, H4C3, P4HA1, UBC, C10orf143, TMEM138, CYB561A3, ARMH3, RBM15B, ING3, EIF1, GADD45G, SLTM, DCPS, DGAT1, ASH1L, NFYC, H4C11, MTRNR2L8, POLR2J3, DBR1, RPL12, LRSAM1, AMZ1, MTHFD2,
USP47, SRSF3, H4C12, FMC1-LUC7L2, FMC1, EIF4A2, PARP2, EPC1, PRMT5, MYLIP, LRRC37A3, ERCC6L2, ANKRD50, PCIF1, SDCBP2, AMD1, ATP1B2, PLEKHG2, KNL1, NXF1, LUC7L2, EEF1A1, COX10, SMG5, AARS2,
GADD45B, GTPBP8, SECISBP2, TXNIP, SLC20A1, TUBB4B, ILF2, FUS, CTNNB1, RHOB, GLUL, GTF3C6, YARS2, TOB1, CDA, KNTC1, NHEJ1, HEXIM1, POLG, KLF7, HDAC1, KMT5B, CALM2, SRSF2, MFSD11,
HNRNPAB, HES4, SRSF6, H3-3B, ZNF839, DPP9, REXO1, RPL3, NUFIP2, KHDC4, DUSP1, RPL13A, TERF1, MRTFB, JUND, MTRFR, FSCN1, IER5, GTF2IRD2B, EIF4G2, CYCS, ZNF335, METTL26, MKLN1, BTG1,
H2AC19, H2AC18, YWHAQ, ZC3H6, PIK3R4, UBE2S, GTF3C5, TMSB4X, TOB2, JPT1, ZNF76, CYTH2, RPS12, AGPAT3, TPI1, PTMS, SFT2D3, ARRDC3, ZBTB37, USE1, IBA57, H2BC5, H1-2, HSPA6, BLTP3B,
MRPL41, CIRBP, H3C13, TSC1, GFI1B, DNAJB1, BCLAF1, HSP90AB1, DMTF1, MCL1, POLR1F, PRDX1, ATF3, H2BC21, H2AC20, POLR3E, H2BC12, H2AC12, TNPO1, SIRT1, MICU2, PPIA, ERRFI1, ISCU, H2AX,
RCC1L, CSKMT, C11orf98, ZNF460, TNPO3, DYNC2I2, ZNF18, POLR3D, TRMO, RPLP0, CWC25, MAT2A, CCDC83, LRPAP1, ACYP2, NRF1, ZNF143, TAF12, AFF1, SACK1D, OIP5, NUSAP1, TRIAP1, TANGO6, INTS6,
COX20, ZNF721, PIGG, FAM133B, TFRC, EPC2, LTA4H, H2AC21, NCBP3, KMT2A, NARF, NR1H3, AMOTL2, ACP2, NINJ2, ZNFX1, PIAS4, USP1, RPL22L1, LRP6, NCOA3, C5orf24, CCDC59, DNTTIP2, VPS52,
RPS18, SLC5A6, ATRAID, EHD1, GTF2H3, EIF2B1, CALR, RPL7A, MED22, BCAR3, DRC8, ARIH1, MPI, CRY2, ADNP, OS9, CACYBP, RBM25, SOCS1, ATF4, RPS6, KANSL2, H2BC18, UBB, DNAJB4,
RINT1, CFAP418, RPL11, ID4, TIA1, ARL6IP1, TIMM44, FTL, FBXO31, TSLIG1, RBBP4, RPS3, GFER, CCNJ, DCT, DCP1A, HNRNPA2B1, CBX3, KMT2E, PABPC1, TBL3, RIMOC1, ZFAND5, SLC3A2, IPO9,
POR, RPS8, KEAP1, OTUB1, ABCD4, STIP1, NEMF, TUBA1A, JUN, ARL15, SPTAN1, ACAD9, ADPGK, PTPDC1, FASN, KLF6, TBC1D14, SARAF, NCOA7, TEFM, SREBF2, PSMD8, RPS20, MSL2, S100A13,
SPHK2, RPL18, LRCH4, FBXO24, ATXN7L2, CHTOP, KCNG1, GOLGB1, HEXIM2, RNF169, NDUFS2, H4C8, CCDC90B, KRABD5, ZNF253, TMEM208, FBXL9P, BPGM, PTRHD1, CENPO, IDH3B, MCM7, AP4M1, HNRNPD, SYVN1,
TRMT61B, PPP1R15A, VAMP1, ACTB, WTAP, SOD2, RPL5, C19orf48P, SSNA1, ANAPC2, TNRC6B, SRSF10, BCL2L13, GATB, MORC3, MRPL1, CCDC80, PCBP1, DDX50, NMNAT1, LZIC, BRWD1, RBM28, ZNF621, RNF115,
POLR3C, H3C1, VCPKMT, CSDE1, TERF2IP, KARS1, NAE1, SAV1, ANKRD17, WDR82, RPS2, EEF2, WDR75, DRAP1, C11orf68, DYNLL2, ZNF326, TRAF7, IFRD1, RPL23, CLTC, NDUFS3, KBTBD4, SACM1L, SUPT7L,
SLC4A1AP, KDM3A, DNAJB12, TMED4, SMURF2, MPDU1, LOC100996842, RNF220, EIF5, SLC25A4, NUP62, IL4I1, ATF5, APTX, SUGT1, SPECC1L, SKP1, HNRNPDL, ATG14, BMS1, NUDT15, SNURF, SNRPN, SOCS3, HDAC4,
RPL41, NDUFB1, CPSF2, SNAI1, ZNF425, ZNF398, SLC25A3, PSME4, PGBD2, CCDC88A, DNAJC30, BUD23, UCHL5, RO60, JUNB, USP42, ZWILCH, ZNF181, RPL4, SLX1B, SLX1A, BOLA2B, BOLA2, CRLS1, RPL37,
H2AZ1, ARID4A, GTF2B, DDX5, SCFD1, NFX1, RAP1B, ZNF106, RPL13, RUSF1, RPL6, ZNF274, OAZ3, MRPL9, UQCRH, LRRC41, PSMC3, IMPDH2, GAS1, FER, DNAJC22, UCHL1, SOX4, GABPB1, CORO1C,
ZNF254, DDX6, SELENOT, KANSL1, RMI1, HNRNPK, PRKRA, PJVK, MDM4, TSLIG3B, DNAJA1, BAIAP2, POLR2M, KDM4B, HES6, RCC1, RSRP1, KDM5C, HNRNPH1, HEATR5A, CABYR, MSANTD2, OPN3, CHML, PDIA3,
MRPS7, GGA3, SLC38A2, NPM1, YPEL1, DDX3X, TCF4, DUSP12, NUAK1, THBS1, AASDH, ITPR1, SHF, NASP, GBA1, TUBGCP5, GRIP1, MRPS35, H4C1, DENND6A, PRRC2A, RNPS1, SAXO1, RRAGA, KPTN,
INTS13, FGFR1OP2, RPS3A, DPY19L4, RGS2, RAB22A, HSPA4, EIF4A1, ARHGEF7, TAF4, PPP4R3A, RRN3, MTMR2, CYP20A1, UBR4, MYC, ZNF830, CCT6B, B4GAT1, NUCLEOLIN, EEF1AKMT4-ECE2, EEF1AKMT4, ALG3, RFT1, RBM4B,
ENOPH1, USP22, CCT7, MTCH1, INSRR, SETD5, GPSM3, PBLD, HNRNPH3, SDE2, CLU, NDUFAF1, KATNBL1, PKM, THSD7A, RPS14, ZNF497, SPRED1, STAT1, SSU72, SMIM14, TDG, ID2, USP48, WDFY1,
RPS28, NDUFA7, MAGOHB, RCE1, PAXBP1, ATP10D, LRRC8A, KYAT1, MYOCD, TAF15, VMA12, POLDIP2, SRRM1, METTL13, SF3A1, MAN2C1, CCDC157, BFAR, ZKSCAN2, JMJD1C, PGBD4, EMC7, KAT6A, LOC100287896, LIPT2,
ZNF627, PRADC1, FLOT1, ZSWIM5, MRPL45, USP15, SNRPB, GPATCH3, GPN1, CCDC121, SEC62, PRKAG1, BOLA2-SMG1P6, ATE1, TFPT, PRPF31, TUBA1B, PAPOLA, ITFG2, WAC, TRA2B, KLHL7, CGGBP1, C3orf38, DYNLT2,
ERMARD, TP53RK, ATP1B1, DHPS, CCNG2, TGOLN2, BRD2, ARF4, PDAP1, H2BC26, H2AC25, BUD31, RPP21, PPP2R3B, DMWD, HAPSTR1, TMBIM4, BICD2, H1-4, RAB11B, H3C15, H3C14, SUMF1, COQ8A, ACTR3,
FOCAD, HSPA1B, RALGAPA1, SRRM2, RBMX, THEM4, TUBGCP3, ANKRD13C, KIF27, PELP1, XKR9, LACTB2, ATP2B4, CHST11, AURKAIP1, CFL1, HOMER1, BCKDHB, TPCN1, DRC10, TMEM18, GAPDH, PSMD5, SRSF5, MAFF,
COIL, SRSF4, PUM1, B4GALT3, YWHAG, MAPK1IP1L, H1-10, CITED2, VWA8, EEF1AKMT2, UBE2V2, LUC7L, RALA, ZYX, TTC32, UBE2J1, ATP5MF-PTCD1, ATP5MF, ZNF25, PWP1, SLC71A1, CASC3, EMSY, MATR3, THOC3,
UAP1, TPM1, NUDCD1, BCL2L1, GTF2H2C_2, LANCL2, UFC1, GTF2H2C, TMEM258, FEN1, RBM8A, H2BC11, H2AC11, ZNF24, RPL28, H2BC8, H2AC8, ASH2L, ZKSCAN1, PLTP, MSX1, MARCHF7, DUSP3, TSPOAP1, LATS1,
PON2, TXNDC15, FOS, HAP1, CCNG1, SENP6, CAP1, TRDMT1, TRAM2, IPO4, ENOX2, ZNF280D, SUCO, RRP1B, HSF2BP, BTG2, ZNF524, FIZ1, BTBD1, GNAS, DDX59, ALOXE3, ZFP36L1, ZBED11, NDUFAF3,
DALRD3, UQCC4, SLX4IP, ACBD6, NKIRAS1, DNM1L, MAK16, IER5L, USP40, LRCH3, WDR6, DDIT4, CYP51A1, KAT5, BTK, ZBTB45, TCF12, CKS2, RPL36A-HNRNPH2, RPL36A, TAF1D, BKGD, ZDHHC4, MVD, ZCCHC4,
RPS29, LBH, SPAG9, DOHH, DDX39B, RBM22, DDX17, NUP205, ZC3H11A, ZNF84, DNAJB5, STAG1, SEC24C, UBE2D3, COMMD1, ZNF48, DNAJC27, ZNF561, TOMM22, LUC7L3, PSMD14, MIB2, UBIAD1, NRDC, PPEF1,
NUDCD3, NHLRC2, DCLRE1A, ERCC1, ZMAT1, NLRX1, CNOT8, ZNF3, UQCC2, PLOD1, DCAF8, TP53BP2, THADA, PLEKHM3, SRRT, SCAF8, PUF60, COQ9, CIAPIN1, ZNF140, ZNF248, TRIP11, ELAC1, PPP6R3, NCOA5,
MXD1, TRIM28, SF3B3, COG4, TJAP1, CTH, SPTLC1, WSB1, PNP, PIGO, ZC3HC1, NOC4L, DDX51, POMZP3, USP24, UBE3B, TOE1, NKIRAS2, MUTYH, DNAJC7, TXN2, TPGS1, RPL15, GPHRA, PPP1R8,
C2orf42, VPS4B, ZC3H3, PTPN11, MTREX, DHX29, RND3, WASHC4, SFSWAP, PTMA, PEX3, ADAT2, NDUFS5, SOS2, MAPK14, SLC35A4, APBB3, YWHAH, SMARCE1, SLC25A6, LYRM1, DCUN1D3, TAF7, AFF4, SLC39A6,
UBE2Z, H3C10, RPL24, CHD2, ZNF709, ZFPL1, SEC13, PMF1-BGLAP, PMF1, CNBP, CDCA5, RPL32, NREP, UBXN2B, RPS6KB2, UBAP1, POLR2C, ARMC5, STXBP3, ZNF708, POLR1H, NDUFB5, MRPL47, MOB4, FAM135A,
DESI2, HERPUD1, KIF5B, GTF2I, SYNCRIP, QRICH1, METTL9, H2BC17, H2AC17, ZAR1L, UGDH, FUT4, BRCA2, AKAP10, NACA, TAF13, AP1G1, LASP1, ADAMTS1, EPB41, SOX6, PPP1R2, C11orf58, DDX1, SUPV3L1,
SGF29, RNF11, YIPF6, EIF2S2, MORF4L1, ZNF92, RPL35, PIAS2, KDSR, KATNAL2, ARPC5L, SNRPE, SLC35B1, GSTP1, C16orf46, LSR, TUBB3, MED1, DPP3, ARL14EP, ZNF2, GOSR2, EDF1, HMGN2, PMS1,
PACSIN2, ORMDL1, NUP188, DOLK, RBM12, POLR3F, DZANK1, CPNE1, UFL1, THUMPD3, PLK3, RPN1, KDM6A, RLF, DCTN6, DTWD2, SNRNP35, VASN, SLC25A16, ZNF426, STT3B, ELF2, TPST1, DDX19B, AARS1,
TIGD1, MRPS18B, EIF4E2, TRUB2, COQ4, HMGN4, ISY1-RAB43, ISY1, TCP11L1, SLC35H1, CETN3, H2BC15, H2AC15, HMGB1, TMBIM6, CLSPN, HEXB, POLE4, SRA1, RITA1, DDX54, USF1, DDIT3, TOR1AIP1, SNRPD1
